mitochondrial tRNA 3'-end processing
Danio rerio, Gene Ontology annotations

The process in which the 3' end of a pre-tRNA molecule is converted to that of a mature tRNA in the mitochondrion.

Identifier: GO:1990180
Synonyms: tRNA 3' processing in mitochondria; tRNA 3' processing in mitochondrion; tRNA 3'-end processing in mitochondria
Parent terms: is a mitochondrial RNA 3'-end processing; is a tRNA 3'-end processing; is a mitochondrial tRNA processing
Aspect: biological process
Evidence codes: IBA biological aspect of ancestor

Genes annotated directly (2):
- elac2 (elaC ribonuclease Z 2): involved in, IBA
- trnt1 (tRNA nucleotidyl transferase, CCA-adding, 1): involved in, IBA
